# increased S-adenosyl-3-thiopropylamine level during G0

Organism: Schizosaccharomyces pombe
Source: PomBase single-locus phenotype annotations

A cell phenotype in which the amount of S-adenosyl-3-thiopropylamine measured in a cell is higher than normal when the cell is in G0 phase.

Genes whose perturbation gives this phenotype (1):
- klf1 (DNA-binding transcription factor, zf-fungal binuclear cluster type Klf1): klf1delta (deletion, Substance quantification) PMID:24167631

Identifier: FYPO:0002954
Synonyms: increased S-adenosyl-3-thiopropylamine level during cell quiescence; increased S-adenosyl-3-thiopropylamine level during quiescence
Parent terms: is a increased level of substance in cell during G0
